Organism: Caenorhabditis elegans
Source: WormEnrichr library Phenotypes WormBase 2018
Set type: genes associated with a phenotype

Genes (66):
ama-1 atg-18 bar-1 bub-3 cbp-1 ceh-6 copg-1 csp-2 cyd-1 daf-12 daf-16 daf-9 dph-1 eat-6 eef-1G eef-2 egl-20 eif-1.A eri-1 fos-1 glp-1 hsf-1 let-526 lin-17 lit-1
mdf-2 med-1 med-2 mex-1 mex-5 mom-2 mys-1 nhr-10 nog-1 pabp-2 pal-1 pha-4 pie-1 plp-1 pno-1 pop-1 pos-1 R119.5 repo-1 rpoa-2 rps-4 rsl-24D1 san-1 sap-49 sbp-1
set-16 skn-1 snfc-5 spe-9 spn-4 sptf-3 taf-10 taf-4 taf-9 tbx-33 unc-51 utx-1 vep-1 wrm-1 xpf-1 zyg-1

Gene set: transgene expression undetectable WBPhenotype:0001375
